Organism: Homo sapiens
Source: Harmonizome dataset CCLE Cell Line Gene CNV Profiles
Set type: cell line
Association: gene-cell line associations by copy number variation of gene across cell lines
Measurement: copy number variation by microarray

High copy number (498):
LRRC70, DIMT1, NAT8, ALMS1, LINC03122, NXN, IPO11, ARHGEF15, SPDYE4, CCDC42, RNF222, RPL26, KRABD2, LOC100128288, MYH10, MFSD6L, PIK3R6, SMIM15, PIK3R5, ERCC8, ESM1, SBDSP1, ALMS1P1, NDEL1, KIF2A,
GZMA, PART1, ZSWIM6, PIRT, TMEM238L, LOC649330, HNRNPCL1, DEPDC1B, DDX4, CHRFAM7A, MIER3, SETD9, GZMK, GPX8, MTREX, MIR5687, RNF138P1, PLPP1, SLC38A9, ELOVL7, ANKRD55, DNAH9, SYT15, GPRIN2, CGNL1,
LINC02249, IL6ST, IL31RA, MIR449A, MCIDAS, CDC20B, MIR449C, CCNO, MIR449B, DHX29, NDUFAF2, MAP3K1, HSPB3, PRAMEF2, SHISA6, TYW1B, GPBP1, ACTBL2, MIR4510, HNRNPA1P33, NPY4R, DPH6-DT, GJD2, GAPT, MIR581,
KATNBL1, PLK2, LOC642366, CSNK1A1P1, PGBD4, EMC7, SNX18, NOP10, LPCAT4, EMC4, NUTM1, SLC12A6, ISL1, LOC145845, TMCO5B, AVEN, CHRM5, MIR3942, ANP32AP1, ZNF770, AQR, MEIS2, ACTC1, LINC00842, CDIN1,
MIR548AE2, FAM90A1, FAM86FP, TMEM121, MIR570, GREM1, MIR211, MTMR10, FAN1, FST, SDHAP2, GOLGA8B, KLF13, LOC283710, NDUFS4, OTUD7A, TRPM1, HERC2P10, DPH6, MIR3199-1, MIR3199-2, TTC28-AS1, PITPNB, ZNF18, LOC257396,
MOCS2, RFPL1S, RFPL1, FMN1, DHRS7C, CFAP52, SCG5, PELO, NTN1, XBP1, MN1, ZNRF3-AS1, ZNRF3, MAGOH2P, ADPRM, TMEM220, SCO1, RCVRN, WWOX, GLP2R, YWHAH-AS1, YWHAH, MYH3, MYH4, MYH1,
RHBDD3, EMID1, USP43, C22orf31, MYH2, SLC5A4, RFPL2, ITGA1, CWF19L2, CCDC88A, MYH13, UBE2L3, UBE2MP1, MYH8, KREMEN1, FAM41C, AP1B1P1, ITGA2, SLC5A1, MIR744, MAP2K4, ARL15, GAS2L1, CCDC117, LINC00115,
HSCB, MIR3653, SNORD125, AP1B1, RASL10A, EWSR1, CHEK2, DRG1, EIF4ENIF1, FBXO7, TIMP3, MUC20, RFPL3, RTCB, RFPL3S, LOC339666, BPIFC, EMB, LINC01128, PISD, PIK3IP1, PATZ1, STX8, WHAMMP1, PARP8,
HLA-DQA1, ELAC2, PRR14L, DEPDC5, LINC00670, GAS7, MYOCD, CDRT15P1, COX10-DT, SFI1, ARHGAP44, GOLGA8T, MIR3909, TOM1, HMGXB4, HS3ST3A1, HMOX1, RPL38, MGC16275, VSTM2A, VSTM2A-OT1, TMEM191C, MIR4764, SLC35E4, MIR3200,
SEC14L6, TCN2, PES1, DUSP18, GAL3ST1, RNF185, MIR3928, INPP5J, PLA2G3, MIAT, MIR548J, PLOD2, ELK2AP, PLSCR2, PLSCR4, PLSCR5, TTYH2, DNAI2, CABP7, SMTN, UQCR10, GPR142, BTBD17, KIF19, GPRC5C,
CD300C, CD300E, OTOP2, OTOP3, HID1, FDXR, NIPSNAP1, ATP5PD, MRPL58, CDR2L, LARGE-AS1, SEC14L4, SDC4P, CD300LB, CD300A, SEC14L3, TUG1, TYW1, PLSCR1, PI4KAP2, SELENOM, RNF215, SEC14L2, MTFP1, KCTD2,
RNA5SP411, SYN3, JPT1, NT5C, ARMC7, CRYBA4, TFIP11, SRRD, HPS4, MORC2-AS1, TPST2, SLC16A5, USH1G, THOC5, ZMAT5, NAT9, SLC38A12, GRIN2C, CD300LD-AS1, CD300LD, MGC12916, CDRT15, ISX, MORC2, KIAA1656,
CCDC157, LINC02167, MIR4731, SUMO2, LIMK2, ASCC2, MCM5, NUP85, ASPHD2, NF2, CRYBB1, CDC42EP4, FADS6, MTNAP1, CPSF4L, RAB37, CD300LF, NHERF1, MIR3615, COX10, HS3ST3B1, ARHGAP11A, CHRNA7, GGA3, MRPS7,
LOC100287042, MIF4GD, ZNF182, SEC61G, COG1, SSTR2, OSBP2, VCF1, TVP23C, CASTOR1, TBC1D10A, ZNF81, LOC100128531, CRYBB2, TEKT3, CDRT4, EGFR-AS1, MIR1288, OSM, LIF, PDE4D, HORMAD2, SLC25A19, SF3A1, CRYBB3,
MEIS3P1, LHFPL7, CDRT7, PMP22, MIR3678, TVP23C-CDRT4, ZNF630, CENPV, EGFR, RAB3C, UBB, KIAA1671, GRK3, SGSM1, RYR3, TMEM94, TSEN54, CASKIN2, GRB2, PIGL, SNORD49B, TRPV2, SNORD49A, SNORD65, LINC00113,
SEZ6L, BCAS1, C22orf42, TOP1P2, PIWIL3, TBC1D26, CDRT15P2, TTC19, ACSBG1, SNRPD3, LRRC75B, DNAJA4, SKIC8, HYKK, CHRNA5, PSMA4, LINC00314, FBXW10B, IREB2, SHLD2P1, GUCD1, ZNF286A, ZSWIM7, ADORA2B, MTMR3,
TRIM16, POM121L10P, BCRP3, LLGL2, GGT1, CRABP1, MINAR1, CHRNB4, CHRNA3, ADAMTS7, CTSH, MORF4L1, MIR184, TMED3, MAGED1, ZNF287, SLC39A11, NCOR1, SDK2, CECR2, BID, BCL2L13, NUDT11, ATP6V1E1, KCND1,
OTUD5, PORCN, SYP, GRIPAP1, CCDC120, WDR45, PRAF2, PRICKLE3, TFE3, PLP2, GPKOW, LGALS9B, RASGRF1, LOC646938, ANKRD34C, POM121L1P, GGTLC2, GSPT2, XAGE5, HDHD5, UPB1, HDHD5-AS1, ADA2, CECR3, SNHG29,
LRRC75A, PTGER4, BMP15, NUDT10, MIR3198-1, ADORA2A, ADORA2A-AS1, PRAME, MROH2B, EBP, ERAS, WDR13, WAS, TBC1D25, GLOD5, PQBP1, SLC35A2, PIM2, RBM3, PCSK1N, SUV39H1, TIMM17B, GAGE2E, FOXP3, PPP1R3F,
GAGE2C, GAGE2B, PAGE1, GAGE13, GAGE2D, GAGE8, GAGE12F, DGKK, GAGE2A, GAGE7, GAGE12J, GAGE12I, GAGE5, MAGIX, GAGE4, GAGE12B, GAGE12G, GAGE6, GAGE12C, GAGE12E, GAGE12D, GAGE12H, GAGE1

Low copy number (315):
RABGGTA NOP9 PCK2 TM9SF1 RNF31 TINF2 VSIG4 PLA2G12A IPO4 FITM1 LARP1B CTSG LCE2B DACH2 NFATC4 CIDEB CASP6 EMC9 DHRS1 NRL NEDD8-MDP1 IRF9 RNF130 ACSL4 NEDD8
HSP90AA1 REC8 NYNRIN TSSK4 GZMH DCAF11 MDP1 PSME2 RIPK3 CPNE6 CBLN3 LTB4R LTB4R2 TGM1 ADCY4 CMA1 PSME1 GZMB GMPR2 CHMP4A WDR20 DHRS4-AS1 DHRS4 DHRS4L1 MCUB
SDR39U1 AGTPBP1 KHNYN CARMIL3 LRRC52 LOC400794 VMP1 ALLC BRDT ST6GAL1 PDXDC1 ACTR3B GBA3 NOL10 STXBP6 EEF1DP3 PKDREJ GTSE1-DT CDPF1 TTC38 GTSE1 TRMU PPARA NRAD1 ISL2
RTL6 LINC00229 LINC00207 NUP50-DT KIAA0930 MIR1249 UPK3A MIR4762 WNT7B PRR34 PRR34-AS1 LINC00899 LOC730668 MIRLET7A3 MIR4763 MIRLET7B MIR3619 LACC1 DMBT1 RIBC2 SMC1B SLX1B-SULT1A4 SLX1B SULT1A3 SLX1A
LOC606724 SULT1A4 BOLA2 LOC613038 LOC388242 BOLA2B SLX1A-SULT1A3 TBC1D3B CCDC122 SMG1P2 CACNA2D1 ZNF705B GRM5 LDLRAD3 RABL2B SWT1 MIRLET7BHG LINC00898 FAM185A CERK GRAMD4 NUP50 RABGAP1L ZNF826P MIR3201
PRAMEF14 PRAMEF15 PRAMEF9 TP63 SIRAL2 LOC284933 IRAK2 ATXN10 PLD5 ACR FOXO3 ALG12 PIM3 IL17REL ARHGAP8 MIR4535 RPL23AP82 FBLN1 MAPK8IP2 CELSR1 LOC90834 ZBED4 B2M TUBGCP6 MOV10L1
SCO2 KLHDC7B SYCE3 LMF2 MIOX NCAPH2 ADM2 EYA4 ARSA PHF21B BRD1 GSTTP2 HDAC10 MAPK12 PANX2 CHKB-DT GPC5 SHANK3 ADCY3 MAPK11 MLC1 PACSIN2 TTLL1 TYMP PLXNB2
GSTA2 CHKB CAHM DENND6B DKFZp451B082 MIR4273 PCDH9 TRABD SELENOO CRELD2 ENOX1 PRR5 SBF1 HIGD1B ADAMTS15 PACRG ABCG1 ZBTB44 ST14 UMODL1 APLP2 NFRKB TMEM45B PRDM10-DT PRDM10
TBC1D22A GFAP DNAAF19 GJC1 EFTUD2 KIF18B IK DND1 NDUFA2 MIR3655 TMCO6 CD14 WDR55 APBB3 EIF4EBP3 SLC35A4 SRA1 MIR22HG WDR81 TLCD2 MIR22 ADAM11 DLC1 PPP6R2 ZMAT2
HARS2 HARS1 MYO1C METTL25 PITPNA-AS1 INPP5K ZFHX3 SCARF1 RILP PRPF8 SNX19 GSTT1 LOC391322 CD300LG SOST DUSP3 CFAP97D1 ADAMTS8 PDE1A ANKHD1 ANKHD1-EIF4EBP3 CRK SLC43A2 SIGLEC14 MIR3667HG
PPY MPP2 FAM215A DHRS4L2 ETV4 DHX8 DBF4B MPP3 MEOX1 TMEM101 NAGS PYY KIRREL3 YWHAE MEIOC CCDC43 ITGA2B MIR2117 HDAC5 G6PC3 LSM12 TTTY22 UBTF TMUB2 ATXN7L3
ASB16-AS1 ASB16 MIEN1 MIR4728 STARD3 TCAP PNMT PGAP3 GPIHBP1 SLC6A10P HROB ARL4D FZD2 OXR1 GRN SLC25A39 FAM171A2 RUNDC3A SLC4A1 NEUROD2 PPP1R1B QKI GPATCH8 TAFA5 PITPNA
MICU3 GRB7 EIF1 GAST KRT38 LOC100505782 KRT31 G6PC1 AARSD1 RPL27 RND2 VAT1 PTGES3L-AARSD1 IFI35 PTGES3L

Gene list: KNS60
cell line derived from central_nervous_system (Cancer Cell Line Encyclopedia)
